Cul4A-RING E3 ubiquitin ligase complex
Xenopus tropicalis, Gene Ontology annotations

A ubiquitin ligase complex in which a cullin from the Cul4A subfamily and a RING domain protein form the catalytic core; substrate specificity is conferred by an adaptor protein.

Identifier: GO:0031464
Synonyms: CDL4 complex; CRL4 complex; cullin-RING ligase 4A; DCX complex
Parent terms: is a Cul4-RING E3 ubiquitin ligase complex
Aspect: cellular component
Evidence codes: IBA biological aspect of ancestor; IEA electronic annotation; ISS sequence or structural similarity

Genes annotated directly (9):
- arih1 (ariadne RBR E3 ubiquitin protein ligase 1): part of, ISS
- ercc8 (excision repair cross-complementation group 8): part of, IBA
- crbn (cereblon): part of, ISS; IBA
- ddb2 (damage-specific DNA binding protein 2): part of, IEA
- dtl (denticleless E3 ubiquitin protein ligase homolog): part of, ISS
- cul4a (cullin 4A): part of, IEA; IBA
- trpc4ap (transient receptor potential cation channel, subfamily C, member 4 associated protein): part of, IEA; IBA
- cul4b (cullin 4B): part of, IEA
- rbx1 (ring-box 1, E3 ubiquitin protein ligase): part of, IEA
